Organism: Homo sapiens
Source: Harmonizome dataset DisGeNET Gene-Disease Associations
Set type: disease
Association: gene-disease associations curated from genetic association studies
Measurement: genetic association by data aggregation from genome-wide association and other genetic association studies

Genes (56):
ACE, APOE, ARL13B, BBS2, BBS5, BBS9, CCHCR1, CEP290, CHST3, CLOCK, CNR1, COL2A1, COL9A1, COL9A2, COL9A3, COMP, CRY1, CSF1R, DTD1, DYNC2H1, FGFR3, FN1, GSTK1, HPGDS, IGFALS,
IL2, IL6, KIAA0586, LRRCC1, NQO1, NR3C1, OTP, PAPSS2, PER3, PTEN, PTH, SAT1, SCN8A, SELENBP1, SHBG, SLC26A1, SLC26A2, SLC26A3, SLC26A4, SLC26A5, SLC26A6, SLC26A7, SLC38A1, SLCO6A1, SOD1,
SPARC, THOC5, TMEM231, TMEM67, TRAPPC3, WDR19

Gene list: Diastrophic Dysplasia
An osteochondrodysplasia that has_material_basis_in abnormal cartilage development due to mutations in the SLC26A2 gene which results_in short limb dwarfism. (Human Disease Ontology, DOID_14687)
Link: https://www.disgenet.org/browser/0/1/0/C0220726
